WDR55 (Homo sapiens): relations recorded in MSigDB transcription factor motif sets

WDR55 has its expression controlled by ELK1; GABPA; GABPB2.